Organism: Mus musculus
Source: miEAA, GO Annotations indirect mature

microRNAs (7):
- mmu-miR-362-3p
- mmu-miR-329-3p
- mmu-miR-181a-5p
- mmu-let-7b-5p
- mmu-miR-19b-3p
- mmu-miR-3097-3p
- mmu-miR-717

microRNA set: receptor localization to non-motile cilium (GO:0097500)
